Compound: sulfinpyrazone
Species: Homo sapiens
Database: DSigDB
Evidence: text mining of abstracts

Genes named with it (1):
- GYPE (glycophorin E (MNS blood group)): PMID 20201778, 22981363, 22981363, 22981363, 22981363, 22981363
